regulation of lipid biosynthetic process (GO:0046890)
Homo sapiens, miEAA, GO Annotations indirect mature

microRNAs (82):
hsa-let-7f-2-3p, hsa-miR-1185-1-3p, hsa-miR-1185-2-3p, hsa-miR-1277-5p, hsa-miR-1285-3p, hsa-miR-129-5p, hsa-miR-1297, hsa-miR-130a-3p, hsa-miR-130b-3p, hsa-miR-190a-3p, hsa-miR-19a-3p, hsa-miR-19b-3p, hsa-miR-210-3p, hsa-miR-26a-1-3p, hsa-miR-26a-5p, hsa-miR-26b-5p, hsa-miR-301a-3p, hsa-miR-301b-3p, hsa-miR-3144-5p, hsa-miR-3163, hsa-miR-3187-5p, hsa-miR-3191-3p, hsa-miR-330-3p, hsa-miR-33b-5p, hsa-miR-342-5p,
hsa-miR-3650, hsa-miR-3666, hsa-miR-4295, hsa-miR-4447, hsa-miR-4463, hsa-miR-4465, hsa-miR-4472, hsa-miR-4482-3p, hsa-miR-454-3p, hsa-miR-4651, hsa-miR-4652-5p, hsa-miR-4664-5p, hsa-miR-4671-3p, hsa-miR-4731-5p, hsa-miR-4789-3p, hsa-miR-491-5p, hsa-miR-5011-5p, hsa-miR-5189-5p, hsa-miR-520d-5p, hsa-miR-524-5p, hsa-miR-548a-3p, hsa-miR-548aa, hsa-miR-548ap-3p, hsa-miR-548ar-3p, hsa-miR-548az-3p,
hsa-miR-548e-3p, hsa-miR-548f-3p, hsa-miR-548t-3p, hsa-miR-5582-3p, hsa-miR-5589-5p, hsa-miR-564, hsa-miR-5697, hsa-miR-608, hsa-miR-612, hsa-miR-615-3p, hsa-miR-627-3p, hsa-miR-6721-5p, hsa-miR-6737-5p, hsa-miR-6747-5p, hsa-miR-6751-5p, hsa-miR-6752-5p, hsa-miR-6756-5p, hsa-miR-6766-5p, hsa-miR-6803-5p, hsa-miR-6810-5p, hsa-miR-6819-5p, hsa-miR-6835-5p, hsa-miR-6842-5p, hsa-miR-6860, hsa-miR-7110-5p,
hsa-miR-7151-5p, hsa-miR-7159-3p, hsa-miR-8064, hsa-miR-8485, hsa-miR-891a-3p, hsa-miR-92a-2-5p, hsa-miR-92b-5p
